PMC3407651 F1
Homo sapiens, Enrichr library PFOCR Pathways 2023

Study: PMC3407651
Set type: genes read from a pathway figure of a published paper
Resource: https://pfocr.wikipathways.org/

Genes (10):
- ALK (ALK receptor tyrosine kinase)
- ICOS (inducible T cell costimulator)
- IL21 (interleukin 21)
- IL22 (interleukin 22)
- IL22B
- IL2RA (interleukin 2 receptor subunit alpha)
- JAK3 (Janus kinase 3)
- LAT (linker for activation of T cells)
- SOCS3 (suppressor of cytokine signaling 3)
- STAT3 (signal transducer and activator of transcription 3)
